Organism: Homo sapiens
Source: Enrichr library Reactome 2022
Set type: genes taking part in a curated pathway
Resource: https://reactome.org/download-data

Genes (17):
FGF1, FGF13, FGF16, FGF17, FGF18, FGF20, FGF23, FGF4, FGF5, FGF8, FGF9, FGFR3, GRB2, HRAS, NRAS, SHC1, SOS1

Gene list: SHC-mediated cascade:FGFR3 R-HSA-5654704
